Organism: Pseudomonas aeruginosa PAO1
Source: iModulonDB, dataset precise364
Method: independent component analysis of an RNA expression compendium
Expression variance explained: 0.76%

Member genes:
- atsA (PA0183): arylsulfatase [Inorganic ion transport and metabolism]
- PA0184: ABC transporter ATP-binding protein [Inorganic ion transport and metabolism]
- PA0185: ABC transporter permease [Inorganic ion transport and metabolism]
- atsR (PA0186): ABC transporter [Inorganic ion transport and metabolism]
- PA0187: hypothetical protein [Secondary metabolites biosynthesis, transport, and catabolism]
- PA0192: TonB-dependent receptor [Inorganic ion transport and metabolism]
- PA0193: hypothetical protein [Secondary metabolites biosynthesis, transport, and catabolism]
- PA0194: hypothetical protein [Secondary metabolites biosynthesis, transport, and catabolism]
- tonB2 (PA0197): transporter TonB [Cell wall/membrane/envelope biogenesis]
- exbB1 (PA0198): transporter ExbB [Intracellular trafficking, secretion, and vesicular transport]
- exbD1 (PA0199): biopolymer transport protein ExbD [Intracellular trafficking, secretion, and vesicular transport]
- oprE (PA0291): anaerobically-induced outer membrane porin OprE [Function unknown]
- PA0730: (R)-3-hydroxydecanoyl-ACP:CoA transacylase [Lipid transport and metabolism]
- PA0848: alkyl hydroperoxide reductase [Post-translational modification, protein turnover,and chaperones]
- trxB2 (PA0849): thioredoxin reductase [Energy production and conversion]
- PA2050: RNA polymerase sigma factor [Transcription]
- PA2051: transmembrane sensor [Inorganic ion transport and metabolism]
- PA2057: hypothetical protein [Inorganic ion transport and metabolism]
- PA2058: ABC transporter [Amino acid transport and metabolism]
- PA2059: ABC transporter permease [Inorganic ion transport and metabolism]
- PA2060: ABC transporter permease [Inorganic ion transport and metabolism]
- PA2070: hypothetical protein [Inorganic ion transport and metabolism]
- PA2083: ring-hydroxylating dioxygenase subunit [Inorganic ion transport and metabolism]
- PA2084: asparagine synthetase [Amino acid transport and metabolism]
- PA2085: ring-hydroxylating dioxygenase small subunit [Secondary metabolites biosynthesis, transport, and catabolism]
- PA2086: epoxide hydrolase [Function unknown]
- PA2087: hypothetical protein
- PA2088: hypothetical protein [Secondary metabolites biosynthesis, transport, and catabolism]
- PA2089: hypothetical protein [Inorganic ion transport and metabolism]
- PA2090: hypothetical protein [Energy production and conversion]
- PA2091: hypothetical protein [Amino acid transport and metabolism]
- PA2092: major facilitator superfamily transporter [Amino acid transport and metabolism]
- PA2093: RNA polymerase sigma factor [Transcription]
- PA2094: transmembrane sensor [Inorganic ion transport and metabolism]
- PA2173a: hypothetical protein
- PA2296: hypothetical protein [Inorganic ion transport and metabolism]
- PA2307: ABC transporter permease [Inorganic ion transport and metabolism]
- PA2308: ABC transporter ATP-binding protein [Inorganic ion transport and metabolism]
- PA2309: hypothetical protein [Inorganic ion transport and metabolism]
- PA2310: hypothetical protein [Secondary metabolites biosynthesis, transport, and catabolism]
- PA2326: hypothetical protein [Energy production and conversion]
- PA2335: TonB-dependent receptor [Inorganic ion transport and metabolism]
- PA2336: hypothetical protein [Function unknown]
- msuE (PA2357): FMN reductase MsuE [Function unknown]
- PA2358: hypothetical protein
- PA2359: transcriptional regulator [Transcription]
- PA2589: hypothetical protein [Amino acid transport and metabolism]
- PA2590: hypothetical protein [Inorganic ion transport and metabolism]
- PA2595: hypothetical protein [Inorganic ion transport and metabolism]
- PA2596: hypothetical protein [Inorganic ion transport and metabolism]
- PA2597: hypothetical protein [Lipid transport and metabolism]
- PA2598: hypothetical protein [Energy production and conversion]
- PA2599: hypothetical protein [Inorganic ion transport and metabolism]
- PA2603: thiosulfate sulfurtransferase [Inorganic ion transport and metabolism]
- PA3287: hypothetical protein [Function unknown]
- PA3447: ABC transporter ATP-binding protein [Inorganic ion transport and metabolism]
- PA3448: ABC transporter permease [Intracellular trafficking, secretion, and vesicular transport]
- PA3449: hypothetical protein [Inorganic ion transport and metabolism]
- PA3932: transcriptional regulator [Transcription]
- PA3933: choline transporter [Cell wall/membrane/envelope biogenesis]
- PA3939: hypothetical protein [Lipid transport and metabolism]
- PA4191: iron/ascorbate oxidoreductase [Energy production and conversion]
- cysD (PA4443): sulfate adenylyltransferase subunit 2 [Coenzyme transport and metabolism]
- katB (PA4613): catalase [Energy production and conversion]
- PA5024: hypothetical protein [Function unknown]
- PA5102: hypothetical protein [Lipid transport and metabolism]

iModulon: AtsR iModulon
Regulator: AtsR
Function: ABC transporter (Sulphur metabolism)
Category: Metal Homeostasis
Overlap with the known regulon: precision 5%, recall 100%
